Organism: Homo sapiens
Source: Harmonizome dataset Pathway Commons Protein-Protein Interactions
Set type: interacting protein
Association: protein-protein associations from low-throughput or high-throughput protein-protein interaction data
Measurement: association by data aggregation

Genes (101):
ABCC5 ACTB ARG1 ATAD3C C1QBP COIL CSNK2A2 DAP3 DDX21 DHX15 DHX30 DHX9 DKC1 ESR1 ESR2 EXOSC4 FBL FCMR GAR1 GPATCH4 HNF4A HNRNPA1 HNRNPF HNRNPUL1 HSPA8
IL25 IPO5 KPNA1 KPNA2 KPNA6 KPNB1 LARP7 LYZ MBNL1 MED17 MED30 MED4 MEIS2 MRPS15 MRPS17 MRPS2 MRPS22 MRPS27 MRPS31 MRPS35 MRPS6 MYLK2 NCOA3 NCOR1 NHP2
NOLC1 NOP10 NOP56 NOP58 NRIP1 NUFIP1 PABPC1 PABPC5 PBX3 PINX1 PITX2 PLA2G7 PPARG PTCD3 RPL17 RPL36AL RPLP0 RPLP0P6 RPS11 RPS18 RPS20 RPS4X RRP9 RSL1D1 RUVBL1
RUVBL2 RXRA SART3 SF1 SNRPB SNRPD1 SNRPD2 SNRPD3 SNRPE SNRPN SNU13 SSB STAU1 TARDBP TGS1 THRB TRIM24 UBC URB1 UTP14A WDR43 WRAP53 XRCC3 ZC3HAV1 ZNF24
ZNHIT6

Gene set: ZNHIT3
zinc finger, HIT-type containing 3.  (NCBI Entrez Gene Database, 9326)
Link: http://www.ncbi.nlm.nih.gov/gene/9326
